Organism: Mus musculus
Source: Gene Ontology annotations
Aspect: biological process
Evidence codes: IBA biological aspect of ancestor; IEA electronic annotation; ISO sequence orthology

Genes annotated directly (2):
- Gas2l1 (growth arrest-specific 2 like 1): involved in, IBA; ISO
- Gas2l2 (growth arrest-specific 2 like 2): involved in, IBA; IEA; ISO

Further genes annotated to more specific terms (1):
- Abl1 (Abl proto-oncogene 1, non-receptor tyrosine kinase)

GO term: protein localization to microtubule plus-end
A process in which a protein is transported to, or maintained in, a location at a microtubule plus-end.
Identifier: GO:1904825
Synonyms: protein localisation to microtubule plus-end
Parent terms: is a protein localization to microtubule end
Child terms with annotated genes: protein localization to cytoplasmic microtubule plus-end (1)
